Gene set: melena
Species: Homo sapiens
Database: Harmonizome dataset HPO Gene-Disease Associations
Description: The passage of blackish, tarry feces associated with gastrointestinal hemorrhage. Melena occurs if the blood remains in the colon long enough for it to be broken down by colonic bacteria. One degradation product, hematin, imbues the stool with a blackish color. Thus, melena generally occurs with bleeding from the upper gastrointestinal tract (e.g., sotmach ulcers or duodenal ulcers), since the blood usually remains in the gut for a longer period of time than with lower gastrointestinal bleeding. (Human Phenotype Ontology, HP_0002249)
Link: http://compbio.charite.de/hpoweb/showterm?id=HP:0002249
Set type: phenotype
Association: gene-phenotype associations by mapping disease genes to disease phenotypes
Measurement: association by data aggregation

Genes (3):
- ACVRL1 (activin A receptor like type 1)
- WAS (WASP actin nucleation promoting factor)
- ENG (endoglin)
